# regulation of protein exit from endoplasmic reticulum

Organism: Homo sapiens
Source: miEAA, miRPathDB GO Biological process mature

microRNAs (3):
- hsa-miR-221-3p
- hsa-miR-9-3p
- hsa-miR-100-5p
